# positive regulation of constitutive secretory pathway (GO:1903435)

Organism: Mus musculus
Source: miEAA, GO Annotations indirect mature

microRNAs (9):
mmu-miR-1191a mmu-miR-291a-5p mmu-miR-291b-5p mmu-miR-3087-3p mmu-miR-3110-5p mmu-miR-3470b mmu-miR-511-3p mmu-miR-5125 mmu-miR-804
